Organism: Gallus gallus
Source: Gene Ontology annotations
Aspect: biological process
Evidence codes: IEA electronic annotation

Genes annotated directly (2):
- PRKCB: involved in, IEA
- PRKCA: involved in, IEA

GO term: protein kinase C signaling
A series of reactions, mediated by the intracellular serine/threonine kinase protein kinase C, which occurs as a result of a single trigger reaction or compound.
Identifier: GO:0070528
Synonyms: PKC signal transduction; protein kinase C signal transduction
Parent terms: is a intracellular signal transduction
